secretory granule membrane
Caenorhabditis elegans, Gene Ontology annotations

The lipid bilayer surrounding a secretory granule.

Identifier: GO:0030667
Parent terms: is a cytoplasmic vesicle membrane; is a bounding membrane of organelle; part of secretory granule
Child terms with annotated genes: dense core granule membrane (1)
Aspect: cellular component
Evidence codes: IBA biological aspect of ancestor

Genes annotated directly (3):
- tbh-1 (Tyramine beta-hydroxylase): is active in, IBA
- itr-1 (Inositol 1,4,5-trisphosphate receptor itr-1): is active in, IBA
- ric-19 (Resistance to inhibitors of cholinesterase protein 19): is active in, IBA

Further genes annotated to more specific terms (1):
- tom-1 (Lethal giant larvae homologue 2 domain-containing protein;V-SNARE coiled-coil homology domain-containing protein)
